# transcription cis-regulatory region binding

Organism: Mus musculus
Source: Gene Ontology annotations
Aspect: molecular function
Further genes annotated only to more specific terms: 983
Evidence codes: IBA biological aspect of ancestor; IDA direct assay; IEA electronic annotation; IMP mutant phenotype; ISO sequence orthology; ISS sequence or structural similarity

Binding to a specific sequence of DNA that is part of a regulatory region that controls transcription of that section of the DNA. The transcribed region might be described as a gene, cistron, or operon.

Genes annotated directly (140):
- Pax2 (paired box 2): enables, IDA PMID:17047028; IEA; ISO
- Tal1 (T cell acute lymphocytic leukemia 1): enables, IDA PMID:19497860; IDA PMID:9111058
- Sox18 (SRY (sex determining region Y)-box 18): enables, IDA PMID:14634005; IDA PMID:18931657; IEA; ISO
- Creb3l1 (cAMP responsive element binding protein 3-like 1): enables, IDA (has input Hspa5) PMID:15665855; ISO
- Bmal1 (basic helix-loop-helix ARNT like 1): enables, IDA PMID:21680841
- Runx2 (runt related transcription factor 2): enables, IDA PMID:12551949; IDA PMID:18804520
- Lhx3 (LIM homeobox protein 3): enables, IDA (occurs in spinal cord; has input Vsx2; occurs in spinal cord; has input Mnx1) PMID:18539116
- Tbl1xr1 (Tbl1x/y related 1): enables, IDA PMID:16127449; IBA; IEA; ISO
- Gabpa (GA repeat binding protein, alpha): enables, IEA; ISO PMID:9857059
- Nr1h3 (nuclear receptor subfamily 1, group H, member 3): contributes to, IDA PMID:17107947; IEA; ISO | enables, ISO
- Sox6 (SRY (sex determining region Y)-box 6): enables, IDA PMID:17084361; ISS; IEA; ISO
- Foxm1 (forkhead box M1): enables, IDA (has input Itgb3) PMID:17261592
- Rxra (retinoid X receptor alpha): contributes to, IDA PMID:17107947 | enables, IEA; ISO
- Prdm1 (PR domain containing 1, with ZNF domain): enables, IDA PMID:32741026; IEA
- Sox7 (SRY (sex determining region Y)-box 7): enables, IDA PMID:19328208; IDA PMID:19515696
- Carm1 (coactivator-associated arginine methyltransferase 1): enables, IMP PMID:18188184
- Hoxa13 (homeobox A13): enables, IDA PMID:18483557
- Rest (RE1-silencing transcription factor): enables, IDA PMID:15907476; ISS; IBA; IEA; 1 more
- Ncor1 (nuclear receptor co-repressor 1): enables, IDA PMID:16127449
- Grhl1 (grainyhead like transcription factor 1): enables, IDA PMID:18288204; IEA; ISO
- Foxc1 (forkhead box C1): enables, IDA PMID:18579532; IEA; ISO
- Msx1 (msh homeobox 1): contributes to, IDA PMID:23371388 | enables, IDA PMID:16600910
- Srebf1 (sterol regulatory element binding transcription factor 1): enables, IDA (has input Acss2) PMID:11739104
- Tcf20 (transcription factor 20): enables, IDA PMID:7760812
- Fezf1 (Fez family zinc finger 1): enables, IDA PMID:28245922
- Klf17 (Kruppel-like transcription factor 17): enables, IDA PMID:19801974
- Mafk (Maf bZIP transcription factor K): enables, IDA PMID:9240432
- Nfe2l2 (nuclear factor, erythroid derived 2, like 2): enables, IDA PMID:9240432; ISO; IEA
- Zbtb46 (zinc finger and BTB domain containing 46): enables, IDA PMID:22851594
- Thra (thyroid hormone receptor alpha): enables, IDA (occurs in intestinal epithelial cell; has input Sfrp2) PMID:19001373; ISO
- Foxd3 (forkhead box D3): enables, IDA PMID:7958446
- Foxf1 (forkhead box F1): enables, IDA (has input Itgb3) PMID:17261592; IDA PMID:7958446
- Rara (retinoic acid receptor, alpha): enables, IMP PMID:19752193; IDA PMID:25209250
- Nkx2-1 (NK2 homeobox 1): enables, IDA PMID:18632661; IEA; ISO
- Egr2 (early growth response 2): enables, IDA PMID:17938205
- Nfatc4 (nuclear factor of activated T cells, cytoplasmic, calcineurin dependent 4): enables, IDA PMID:19538478
- Foxh1 (forkhead box H1): enables, IDA PMID:9858566; IBA
- Ago1 (argonaute RISC catalytic subunit 1): enables, IMP (has input Ccnb1) PMID:22053081
- Irf1 (interferon regulatory factor 1): enables, IEA; ISS; ISO
- Per1 (period circadian clock 1): enables, IDA PMID:24413057; IBA
- Dlx3 (distal-less homeobox 3): enables, IDA PMID:23371388
- Nanog (Nanog homeobox): enables, IDA PMID:20123909; ISO
- Atf4 (activating transcription factor 4): contributes to, ISO | enables, IEA; ISO
- Hand2 (heart and neural crest derivatives expressed 2): contributes to, IDA PMID:11812799
- Mrtfa (myocardin related transcription factor A): enables, IDA PMID:17991879
- Glis2 (GLIS family zinc finger 2): enables, IDA PMID:21127075
- Rad23b (RAD23 homolog B, nucleotide excision repair protein): enables, IDA PMID:25901318
- Arid5b (AT-rich interaction domain 5B): enables, ISS; IBA; IEA; ISO
- Rfx3 (regulatory factor X, 3 (influences HLA class II expression)): enables, IDA PMID:19671664; IEA; ISO
- Hand1 (heart and neural crest derivatives expressed 1): contributes to, IEA; ISO
- Nfkb1 (nuclear factor of kappa light polypeptide gene enhancer in B cells 1, p105): enables, ISS; ISO; IEA
- Tfe3 (transcription factor E3): enables, IDA PMID:16936731
- Gabpb2 (GA repeat binding protein, beta 2): enables, IBA; IEA; ISO PMID:9857059
- Cebpb (CCAAT/enhancer binding protein beta): enables, IDA PMID:24216764; IEA; ISO
- Zbtb20 (zinc finger and BTB domain containing 20): enables, IDA (occurs in hepatocyte; has input Scd1; has input Mlxipl) PMID:28327662
- Creb3l2 (cAMP responsive element binding protein 3-like 2): enables, IMP PMID:19767744; IEA; ISO
- Prdm5 (PR domain containing 5): enables, IEA; ISS; ISO
- Rxrb (retinoid X receptor beta): enables, IDA PMID:18922886
- Taf2 (TATA-box binding protein associated factor 2): enables, IBA; IEA; ISO
- Lef1 (lymphoid enhancer binding factor 1): enables, IDA PMID:12551949; IDA PMID:19056892; IDA PMID:7537238
- Ahr (aryl-hydrocarbon receptor): enables, IBA; ISO
- Arap1 (ArfGAP with RhoGAP domain, ankyrin repeat and PH domain 1): enables, ISS
- Men1 (multiple endocrine neoplasia 1): enables, IDA (has input Hoxc8) PMID:14992727; IBA; IEA; ISO
- Basp1 (brain abundant, membrane attached signal protein 1): enables, IDA PMID:19050011; IBA
- Zfp335 (zinc finger protein 335): enables, IDA PMID:23178126; IBA
- Pou2f2 (POU domain, class 2, transcription factor 2): enables, IDA PMID:23045607
- Sox17 (SRY (sex determining region Y)-box 17): enables, IDA PMID:19328208; IDA PMID:19515696; IDA PMID:20123909; IDA PMID:20802155; 2 more
- Dhx36 (DEAH-box helicase 36): enables, IDA PMID:21590736
- Gata6 (GATA binding protein 6): enables, ISO; IEA; ISO PMID:9566909
- Sox2 (SRY (sex determining region Y)-box 2): enables, IDA PMID:19328208; IDA PMID:20123909; IDA PMID:25901318; ISO; 1 more
- Pou5f1 (POU domain, class 5, transcription factor 1): enables, IDA PMID:17541407; IDA PMID:25901318; ISO
- Pax6 (paired box 6): enables, IDA PMID:19521500; IDA PMID:23990468
- Sox12 (SRY (sex determining region Y)-box 12): enables, IDA PMID:18505825; IEA
- Fosl2 (fos-like antigen 2): enables, IDA PMID:22326952; IDA PMID:22990073; ISO
- Stat3 (signal transducer and activator of transcription 3): enables, IDA PMID:19538478; ISO
- Sox9 (SRY (sex determining region Y)-box 9): enables, IDA PMID:17084361; IDA PMID:9119111; IEA
- Pax8 (paired box 8): enables, IDA PMID:17047028; IEA; ISO
- Atf5 (activating transcription factor 5): enables, IDA PMID:24216764; ISO
- Cbx3 (chromobox 3): enables, IDA PMID:24413057
- Klf4 (Kruppel-like transcription factor 4 (gut)): enables, IDA PMID:16954384; IDA PMID:24161396; ISO; IEA
- Xbp1 (X-box binding protein 1): enables, IDA PMID:18556558; ISS; ISO
- Ccnt1 (cyclin T1): enables, IDA PMID:20570862
- Per2 (period circadian clock 2): enables, IDA PMID:21680841; IDA PMID:24413057; IBA
- E2f1 (E2F transcription factor 1): enables, IDA (has input Ei24) PMID:24014029
- Zfp513 (zinc finger protein 513): enables, IDA PMID:20797688; IEA; ISO
- Dlx5 (distal-less homeobox 5): enables, IDA PMID:15383550; IEA; ISO
- Zbed4 (zinc finger, BED type containing 4): enables, IDA PMID:22693546
- Nfatc2 (nuclear factor of activated T cells, cytoplasmic, calcineurin dependent 2): enables, IDA PMID:19752193; IDA (part of calcineurin-NFAT signaling cascade; has input Hand2) PMID:24161931
- Cry2 (cryptochrome circadian regulator 2): enables, IDA PMID:21680841
- Jund (jun D proto-oncogene, AP-1 transcription factor subunit): enables, IDA PMID:22990073; ISO; IEA
- Gabpb1 (GA repeat binding protein, beta 1): enables, IBA; IEA; ISO PMID:9857059
- Ctcf (CCCTC-binding factor): enables, IBA; IEA; ISO
- Pias1 (protein inhibitor of activated STAT 1): enables, IDA PMID:16600910
- Srebf2 (sterol regulatory element binding factor 2): enables, IDA (has input Acss2) PMID:11739104
- Cebpa (CCAAT/enhancer binding protein alpha): enables, IDA PMID:18632661; IEA; ISO
- Ddit3 (DNA-damage inducible transcript 3): enables, IDA (has input Ppp1r15a; part of endoplasmic reticulum unfolded protein response; has input Ero1a; part of endoplasmic reticulum unfolded protein response) PMID:15601821; IEA; ISO
- Dlx2 (distal-less homeobox 2): enables, IDA PMID:23371388
- Tbl1x (transducin beta like 1 X-linked): enables, IDA PMID:16127449; IBA; ISO
- Suv39h1 (suppressor of variegation 3-9 1): enables, IDA PMID:24413057
- Gata5 (GATA binding protein 5): enables, IDA PMID:9119112; IEA; ISO PMID:9566909
- Jun (Jun proto-oncogene, AP-1 transcription factor subunit): enables, IDA PMID:19303854; ISS; IEA; ISO; 1 more
- Zbed6 (zinc finger, BED type containing 6): enables, IDA PMID:20016685; IDA PMID:29440408
- Cbx4 (chromobox 4): enables, IDA (has input Gata6) PMID:20417598; IDA (has input Gata4) PMID:20417598
- Hdac1 (histone deacetylase 1): enables, IDA PMID:24413057
- Suv39h2 (suppressor of variegation 3-9 2): enables, IDA PMID:24413057
- Atoh7 (atonal bHLH transcription factor 7): enables, IDA PMID:33712461; IEA; ISO
- Mef2c (myocyte enhancer factor 2C): enables, IDA PMID:8035824
- Ikzf1 (IKAROS family zinc finger 1): enables, IDA PMID:18804520; IDA PMID:7969165
- Nfyb (nuclear transcription factor-Y beta): contributes to, IDA (has input Trim61) PMID:15516209; IEA; ISO
- Nfatc3 (nuclear factor of activated T cells, cytoplasmic, calcineurin dependent 3): enables, IDA PMID:19538478; IDA PMID:21514407; IDA PMID:24970700; ISO
- Sox10 (SRY (sex determining region Y)-box 10): enables, IDA PMID:17084361; ISO; IEA
- Foxo3 (forkhead box O3): enables, IDA (has input RNAcentral:URS000069B691_10090; occurs in cardiac muscle cell) PMID:19933931
- Foxc2 (forkhead box C2): enables, IDA PMID:18579532
- Nfya (nuclear transcription factor-Y alpha): contributes to, IDA (has input Trim61) PMID:15516209; IEA; ISO
- Cdk9 (cyclin dependent kinase 9): enables, IDA PMID:20570862
- Zfp568 (zinc finger protein 568): enables, IMP PMID:28522536
- Atmin (ATM interactor): enables, IDA PMID:22167198; IEA; IBA
- Sox4 (SRY (sex determining region Y)-box 4): enables, IDA PMID:18505825; IEA
- Nfyc (nuclear transcription factor-Y gamma): contributes to, IDA (has input Trim61) PMID:15516209; IEA; ISO
- Ash2l (ASH2 like histone lysine methyltransferase complex subunit): enables, IBA; ISO
- Brca1 (breast cancer 1, early onset): enables, IDA PMID:20820192; IEA; ISO
- Foxi1 (forkhead box I1): enables, IDA PMID:7958446
- Gli2 (GLI-Kruppel family member GLI2): enables, IDA (has input Hes1) PMID:19124651
- Hnf1b (HNF1 homeobox B): enables, IDA PMID:20040500
- Fezf2 (Fez family zinc finger 2): enables, IDA PMID:28245922
- Msx2 (msh homeobox 2): enables, IDA PMID:15383550
- Egr1 (early growth response 1): enables, IDA PMID:18281035; IEA; ISO
- Cebpd (CCAAT/enhancer binding protein delta): enables, IDA PMID:18632661
- Gata4 (GATA binding protein 4): enables, ISO; IEA; ISO PMID:9566909
- Sox11 (SRY (sex determining region Y)-box 11): enables, IDA PMID:18505825; IEA
- Hnf4a (hepatic nuclear factor 4, alpha): enables, IDA PMID:15761495; IEA; ISO
- Yy1 (YY1 transcription factor): enables, IEA; ISO PMID:9857059
- Klf15 (Kruppel-like transcription factor 15): enables, IDA PMID:22367544; IEA
- Sox5 (SRY (sex determining region Y)-box 5): enables, IDA PMID:17084361; IDA PMID:20668334; ISS; IEA; 1 more
- Sfpq (splicing factor proline/glutamine rich (polypyrimidine tract binding protein associated)): enables, IDA PMID:21680841
- Pparg (peroxisome proliferator activated receptor gamma): enables, IDA PMID:16127449; IDA PMID:21035761; ISO
- Tcf7l2 (transcription factor 7 like 2, T cell specific, HMG box): enables, IDA PMID:20044351; ISO
- Isl1 (ISL1 transcription factor, LIM/homeodomain): enables, IDA (occurs in spinal cord; has input Mnx1) PMID:18539116
- Tfeb (transcription factor EB): enables, IDA PMID:16936731; IEA; ISO
- Pgr (progesterone receptor): enables, IDA (occurs in granulosa cell; has input Rhox8) PMID:23536368

Genes annotated directly: enables, ISS; ISO (6):
- Hmga2 (high mobility group AT-hook 2)
- Prdm9 (PR domain containing 9)
- Rnf10 (ring finger protein 10)
- Tfap2a (transcription factor AP-2, alpha)
- Wt1 (WT1 transcription factor)
- Zfp746 (zinc finger protein 746)

Genes annotated directly: enables, IEA; ISO (47):
- Atf3 (activating transcription factor 3)
- Atf6 (activating transcription factor 6)
- Bcor (BCL6 interacting corepressor)
- Brd7 (bromodomain containing 7)
- Chd3 (chromodomain helicase DNA binding protein 3)
- Ctcfl (CCCTC-binding factor like)
- Elk1 (ETS transcription factor ELK1)
- Erbb4 (erb-b2 receptor tyrosine kinase 4)
- Fli1 (Fli1 proto-oncogene, ETS transcription factor)
- Fos (Fos proto-oncogene, AP-1 transcription factor subunit)
- Foxa1 (forkhead box A1)
- Foxa3 (forkhead box A3)
- Foxj1 (forkhead box J1)
- Foxk1 (forkhead box K1)
- Gata1 (GATA binding protein 1)
- Gata3 (GATA binding protein 3)
- Gli1 (GLI-Kruppel family member GLI1)
- Hmgb1 (high mobility group box 1)
- Hmgb2 (high mobility group box 2)
- Hoxc13 (homeobox C13)
- Hsf1 (heat shock factor 1)
- Kdm5a (lysine demethylase 5A)
- Klf11 (Kruppel-like transcription factor 11)
- Kmt2d (lysine (K)-specific methyltransferase 2D)
- Macroh2a1 (macroH2A.1 histone)
- Macroh2a2 (macroH2A.2 histone)
- Mesp1 (mesoderm posterior 1)
- Mzf1 (myeloid zinc finger 1)
- Pbx1 (pre B cell leukemia homeobox 1)
- Pitx2 (paired-like homeodomain transcription factor 2)
- Prox1 (prospero homeobox 1)
- Rbbp5 (retinoblastoma binding protein 5, histone lysine methyltransferase complex subunit)
- Rela (Rela proto-oncogene, NFKB subunit)
- Six1 (sine oculis-related homeobox 1)
- Smad3 (SMAD family member 3)
- Smad4 (SMAD family member 4)
- Sox13 (SRY (sex determining region Y)-box 13)
- Spi1 (Spi-1 proto-oncogene)
- Taf7 (TATA-box binding protein associated factor 7)
- Tbx21 (T-box 21)
- Tcf7 (transcription factor 7, T cell specific)
- Tnf (tumor necrosis factor)
- Trp53 (transformation related protein 53)
- Trp73 (transformation related protein 73)
- Xrcc5 (X-ray repair complementing 5)
- Zbtb8a (zinc finger and BTB domain containing 8a)
- Zfp579 (zinc finger protein 579)

Genes annotated directly: enables, ISO; IEA (5):
- Ezh2 (enhancer of zeste 2 polycomb repressive complex 2 subunit)
- Nr1d1 (nuclear receptor subfamily 1, group D, member 1)
- Creb1 (cAMP responsive element binding protein 1)
- Zfp148 (zinc finger protein 148)
- Tbp (TATA box binding protein)

Genes annotated directly: contributes to, ISO (4):
- Hdac4 (histone deacetylase 4)
- Hdac5 (histone deacetylase 5)
- Tcf12 (transcription factor 12)
- Tcf3 (transcription factor 3)

Genes annotated directly: enables, ISO (27):
- Atf6b (activating transcription factor 6 beta)
- Atf7 (activating transcription factor 7)
- Brd4 (bromodomain containing 4)
- Creb3l3 (cAMP responsive element binding protein 3-like 3)
- Duxf3 (double homeobox family member 3)
- Duxf4 (double homeobox family member 4)
- Ets1 (Ets proto-oncogene 1, transcription factor)
- Foxa2 (forkhead box A2)
- Foxp1 (forkhead box P1)
- Gfi1 (growth factor independent 1 transcription repressor)
- Hhex (hematopoietically expressed homeobox)
- Kcnh2 (potassium voltage-gated channel, subfamily H (eag-related), member 2)
- Klf1 (Kruppel-like transcription factor 1 (erythroid))
- Nr1h4 (nuclear receptor subfamily 1, group H, member 4)
- Nr5a2 (nuclear receptor subfamily 5, group A, member 2)
- Ovol2 (ovo like zinc finger 2)
- Pou2f1 (POU domain, class 2, transcription factor 1)
- Prdm16 (PR domain containing 16)
- Runx1 (runt related transcription factor 1)
- Smarca2 (SWI/SNF related BAF chromatin remodeling complex subunit ATPase 2)
- Sp1 (trans-acting transcription factor 1)
- Taf9 (TATA-box binding protein associated factor 9)
- Tfap4 (transcription factor AP4)
- Xrcc6 (X-ray repair cross complementing 6)
- Zfhx3 (zinc finger homeobox 3)
- Zfp174 (zinc finger protein 174)
- Zfp217 (zinc finger protein 217)

Genes annotated directly: enables, IBA (57):
Zfp1005, Zfp521, Zfp60, Zfp268, Zfp462, Zfp11, Gm29106, Arid4a, Zfp574, Zfp229, Zfp407, Zfp62, Zfp646, Zfp26, Zfp600, Zfp619, Zfp319, Zfp142, Arid5a, Zfp629, Gm14412, Zfp457, Zfp267, Zfp112, Zfp780b,
Vsx1, Zfp771, Zfp738, Mael, Bahd1, Zup1, Zfp473, Zfp40, Zfp35, Gm14295, Zfp553, Prdm10, Zfp945, Zfp64, Arid4b, Zfp788, Foxn1, Zfp458, Ankrd23, Per3, Zfp808, Zfp770, Zfp786, 2610021A01Rik, Zfp827,
Ahrr, Zfp735, Pogz, Zfp467, Zfp605, Zfp760, Zfp27

Genes annotated directly: enables, ISS; IEA; ISO (19):
- Ar (androgen receptor)
- Cdk5rap2 (CDK5 regulatory subunit associated protein 2)
- Cdx1 (caudal type homeobox 1)
- Etv5 (ets variant 5)
- Foxk2 (forkhead box K2)
- Hinfp (histone H4 transcription factor)
- Hnf1a (HNF1 homeobox A)
- Hnrnpl (heterogeneous nuclear ribonucleoprotein L)
- Mterf3 (mitochondrial transcription termination factor 3)
- Nkx2-5 (NK2 homeobox 5)
- Nkx3-1 (NK3 homeobox 1)
- Rfx6 (regulatory factor X, 6)
- Smad6 (SMAD family member 6)
- Yap1 (yes-associated protein 1)
- Zbtb14 (zinc finger and BTB domain containing 14)
- Zbtb48 (zinc finger and BTB domain containing 48)
- Zfp263 (zinc finger protein 263)
- Zfp281 (zinc finger protein 281)
- Zfp639 (zinc finger protein 639)

Genes annotated directly: enables, IEA (17):
- Ciart (circadian associated repressor of transcription)
- Irf2 (interferon regulatory factor 2)
- Irf3 (interferon regulatory factor 3)
- Irf4 (interferon regulatory factor 4)
- Irf5 (interferon regulatory factor 5)
- Irf6 (interferon regulatory factor 6)
- Irf7 (interferon regulatory factor 7)
- Irf8 (interferon regulatory factor 8)
- Irf9 (interferon regulatory factor 9)
- Pax1 (paired box 1)
- Pax4 (paired box 4)
- Pax5 (paired box 5)
- Pax9 (paired box 9)
- Sox8 (SRY (sex determining region Y)-box 8)
- Tfcp2 (transcription factor CP2)
- Tfcp2l1 (transcription factor CP2-like 1)
- Trp63 (transformation related protein 63)

Shown not to apply (1):
- Gmnn (geminin): enables, IDA PMID:16924111

Complexes and other annotated entities (2):
- E2F2-DP1 transcription factor complex: enables, ISS
- bZIP transcription factor complex, Atf1-Atf4: enables, IDA PMID:12871976

Identifier: GO:0000976
Synonyms: transcription regulatory region sequence-specific DNA binding
Parent terms: is a transcription regulatory region nucleic acid binding; is a sequence-specific double-stranded DNA binding
Child terms with annotated genes: RNA polymerase II transcription regulatory region sequence-specific DNA binding (1158); cis-regulatory region sequence-specific DNA binding (1023); RNA polymerase III transcription regulatory region sequence-specific DNA binding (9); mitochondrial promoter sequence-specific DNA binding (3); core promoter sequence-specific DNA binding (48); transcription termination site sequence-specific DNA binding (3); intronic transcription regulatory region sequence-specific DNA binding (14); RNA polymerase I transcription regulatory region sequence-specific DNA binding (9); purine-rich negative regulatory element binding (4)
